Organism: Homo sapiens
Source: GenCC gene-disease validity submissions

Genes (1):
- PDSS1 (decaprenyl diphosphate synthase subunit 1): moderate (autosomal recessive, Ambry Genetics); strong (autosomal recessive, Labcorp Genetics (formerly Invitae)) PMID:17332895 PMID:22494076; supportive (autosomal recessive, Orphanet) PMID:17332895; strong (autosomal recessive, G2P) PMID:17332895; 1 more

Disease: deafness-encephaloneuropathy-obesity-valvulopathy syndrome
Identifier: MONDO:0013837
